Gene list: Bruck syndrome ORPHA:2771
Species: Homo sapiens
Database: Enrichr library Orphanet Augmented 2021
Set type: genes associated with a disease
Resource: http://www.orphadata.org/

Genes (100):
AADAT ADCY6 ADGRL2 AMOTL2 ANTXR1 ARSJ BCAR1 CALD1 CALU CAP2 CAVIN1 CCN1 CCN2 CCND1 CD276 CDR2L CHST3 CNN3 COL12A1 COL4A1 COL4A2 COL4A5 COL5A2 CTTN DAB2IP
DCBLD2 DDAH1 DOCK1 EGFR ENAH EPHA2 FAT1 FERMT2 FIGN FKBP10 FKBP9 FN1 FRMD6 FSTL1 GNG12 GPC6 GPR176 GPX8 KDELR3 KIRREL1 LAMB1 LAMB2 LAMC1 LARP6 LIFR
LOX LRIG3 MAGI1 MATN3 MID1 MPDZ MYO1B NCKAP1 NR2F2 NUAK1 OBSL1 P4HA2 PARVA PCGF2 PFN2 PLOD2 PLS3 PPIC PRRG1 PTPN14 PTPN21 PTPRF PTPRG RAI14 RASSF8
RBFOX2 RCN1 RHBDF1 RND3 S100A16 SCARA3 SERPINH1 SGCE SH3BP4 SH3D19 SMARCA1 SNAI2 SNX7 STC2 SYDE1 TANC1 TEAD1 TEAD4 TENM3 TJP1 TPM1 TSPAN6 UACA WWTR1 YAP1
